# normal protein localization to meiotic spindle pole body

Organism: Schizosaccharomyces pombe
Source: PomBase single-locus phenotype annotations

A cell phenotype in which the localization of a protein to the meiotic spindle pole body is normal (i.e. indistinguishable from wild type).

Genes whose perturbation gives this phenotype (19):
- bqt2 (bouquet formation protein Bqt2): bqt2delta (deletion, microscopy) PMID:16615890
- cam1 (calmodulin): cam1-22,117 (amino_acid_mutation, Not assayed or wild type, microscopy) PMID:20833892
- cdc16 (two-component GAP Cdc16): cdc16delta (deletion, microscopy) PMID:24838944
- cut12 (protein Cut12): cut12-hrs1 (fusion_or_chimera, Not assayed or wild type, microscopy) PMID:22438582; pcp1-hrs1 (fusion_or_chimera, Not assayed or wild type, microscopy) PMID:22438582
- dlc1 (dynein light chain Dlc1): dlc1delta (deletion, microscopy) PMID:11907273
- dma1 (mitotic spindle checkpoint ubiquitin ligase Dma1): dma1delta (deletion, microscopy) PMID:20980623
- mcp6 (horsetail movement protein Hrs1/Mcp6): mcp6delta (deletion, microscopy) PMID:15654021
- mug27 (protein kinase Mug27/Slk1): mug27delta (deletion, microscopy) PMID:18562696
- pcp1 (gamma tubulin complex linker, pericentrin/kendrin Pcp1): pcp1-18 (amino_acid_mutation, Not assayed or wild type, microscopy) PMID:22438582
- sad1 (protein Sad1): sad1.2 (amino_acid_mutation, Not assayed or wild type, microscopy) PMID:27889481
- spg1 (GTPase Spg1): spg1-Q69L (amino_acid_mutation, Not assayed or wild type, microscopy) PMID:24838944
- spo13 (protein Spo13): spo13-F77A (amino_acid_mutation, Not assayed or wild type, Enzyme assay data) PMID:20130084; spo13delta (deletion, microscopy) PMID:27630265; spo13delta (deletion, microscopy) PMID:21775631
- spo14 (GDP/GTP exchange factor Spo14): spo14-B221 (nucleotide_mutation, Not assayed or wild type, microscopy) PMID:18550796
- spo15 (mitotic and meiotic spindle pole body protein, gamma tubulin complex linker-related Spo15): spo15delta (deletion, microscopy) PMID:20833892; spo15delta (deletion, microscopy) PMID:20980623; spo15delta (deletion, microscopy) PMID:21775631
- spo2 (protein Spo2): spo2delta (deletion, microscopy) PMID:21775631
- spo3 (sporulation protein Spo3): spo3delta (deletion, microscopy) PMID:20980623
- spo7 (ArfGEF Spo7): spo7delta (deletion, microscopy) PMID:27630265; spo7delta (deletion, microscopy) PMID:21775631
- ssm4 (dynactin microtubule-binding subunit, p150-Glued Ssm4): ssm4-dC540 (partial_amino_acid_deletion, Not assayed or wild type, reporter gene assay) PMID:25736293
- ypt2 (GTPase Ypt2): ypt2-VN (unknown, Not assayed or wild type, microscopy) PMID:27630265

Further genes annotated to more specific terms (3):
- dhc1 (dynein heavy chain, minus-end directed microtubule motor Dhc1)
- plo1 (Polo kinase Plo1)
- taz1 (telomere length regulator)

Identifier: FYPO:0003541
Synonyms: normal protein localisation to meiotic spindle pole body; normal protein localization to meiotic SPB
Parent terms: is a normal protein localization during meiosis
Child terms with annotated genes: normal protein localization to meiotic spindle pole body during meiosis I (4); normal protein localization to meiotic spindle pole body during meiosis II (2)
